immunodeficiency 88
Caenorhabditis elegans, Alliance of Genome Resources disease annotations

A primary immunodeficiency disease that is characterized by the development of disseminated mycobacterial disease following vaccination with BCG and that has material basis in homozygous mutation in the TBX21 gene on chromosome 17q21.

Identifier: DOID:0061058
Synonyms: IMD88; immunodeficiency 88, mycobacteriosis, autosomal recessive
Parent terms: is a autosomal recessive disease; is a primary immunodeficiency disease; is a Mycobacterium Infections
Evidence codes: IEA electronic annotation

Associated genes (1):
- tbx-33 (Putative T-box protein 33): implicated via orthology, IEA based on TBX21 (Hsa)
